Organism: Bos taurus
Source: Gene Ontology annotations
Aspect: biological process
Evidence codes: IBA biological aspect of ancestor; IEA electronic annotation; ISS sequence or structural similarity

Genes annotated directly (5):
- ASTN1 (astrotactin 1): involved in, IBA
- RET (ret proto-oncogene): involved in, IEA
- ITGAL (integrin subunit alpha L): involved in, IEA
- NLGN3 (neuroligin 3): involved in, IBA
- CDK5R1 (cyclin dependent kinase 5 regulatory subunit 1): involved in, ISS; IEA

GO term: neuron cell-cell adhesion
The attachment of a neuron to another cell via adhesion molecules.
Identifier: GO:0007158
Synonyms: neuron adhesion; neuronal cell adhesion
Parent terms: is a cell-cell adhesion
